# craniofacial dysmorphism, skeletal anomalies, and impaired intellectual development syndrome 1

Organism: Xenopus laevis
Source: Alliance of Genome Resources disease annotations
Evidence codes: IEA electronic annotation

A craniofacial dysmorphism, skeletal anomalies, and mental retardation syndrome that is characterized by cranial involvement with macrocrania at birth, brachycephaly, anomalies of middle fossa structures including hypoplasia of corpus callosum, enlargement of septum pellucidum, and dilated lateral ventricles, as well as cortical atrophy and hypodensity of the gray matter and that has material basis in homozygous mutation in the TMCO1 gene on chromosome 1q24.

Associated genes (1):
- tmco1.S (transmembrane and coiled-coil domains 1 S homeolog): implicated via orthology, IEA based on TMCO1 (Hsa)

Identifier: DOID:0081124
Synonyms: CFSMR1; CRANIOFACIAL DYSMORPHISM, SKELETAL ANOMALIES, AND IMPAIRED INTELLECTUAL DEVELOPMENT 1
Parent terms: is a autosomal recessive disease; is a craniofacial dysmorphism, skeletal anomalies, and mental retardation syndrome
